Organism: Homo sapiens
Source: ChEA3, ReMap ChIP-seq library
Content: genes near the strongest ChIP-seq peaks of the factor, merged over experiments

Putative targets (788):
MT-TR, MT-ND4L, MT-ND4, MT-TH, MT-TS2, MT-TL2, MT-ND5, MT-ND3, MT-TG, MT-CO3, MT-ATP6, MT-ATP8, MT-TK, MT-CO2, MT-TD, MT-TS1, MT-ND6, MT-TE, MT-CYB, MT-CO1, MT-TY, MT-TC, MT-TN, MT-TA, MT-TW,
MT-TT, MT-ND2, MT-TP, MT-TM, MT-TQ, MT-TI, MT-ND1, MT-TL1, MT-RNR2, MT-TV, MT-RNR1, MT-TF, RNA5SP201, TARS3, LINC00358, LINC00927, OR1L4, FRMD3, OR1L6, LINC00448, LINC01392, RIPK1, LINC00393, RNU6-695P, LINC01897,
C1orf185, TNNI3K, NFE4, OVCH1-AS1, RN7SL748P, RNU6-1184P, RNA5SP269, RNU7-111P, NIHCOLE, POU3F4, KIF18B, LINC01277, LINC00571, TENT5D, AP3S2, RNU5B-1, MIR6127, RNASEL, IFNA21, RNU6-1163P, LINC01362, GUCY1B1, LINC01003, LINC00430, TMEM225,
CELF4, LINC02873, RN7SL635P, CEMIP2, SNORD70, CBLL2, LMO7DN-IT1, MIR8052, SNX6, USP51, AP5Z1, ASMER1, TEX36-AS1, RN7SL371P, LINC02236, RETNLB, LINC00402, CFAP20DC, CNIH3, BFSP2-AS1, WASHC5-AS1, RN7SKP294, CD33, RNA5SP169, C1QA,
RN7SKP200, CASC18, EFCAB10, REEP1, LINC00368, STOML3, HMGA2, IFT25, LRRC42, DNM1P35, SNORD62A, SPTA1, KCNT2, PARP16, CYP2E1, RNU6-575P, RNU6-807P, USP53, WDR26, ME2, SLC35F5, RNU4-74P, QNG1, NUCLEOLIN, NXPE4,
RN7SKP164, USO1, DHCR24, TTL, G3BP2, CHKB-DT, TP53AIP1, ERGIC2, CHKB-CPT1B, BACH1-IT1, CASP4, DTNB, RN7SL378P, IGF2R, LRRC61, RN7SKP248, NOP58, RN7SL597P, MTAP, CLEC5A, MIR3687-2, RNF32, OR6K2, C17orf67, IL20RB-AS1,
MIR3648-2, ACTG2, RNF32-DT, CMKLR2, MIR572, RN7SL531P, RHEX, LINC01920, ACTR3C, PCDHB14, ZHX1, ZFAND6, ACTL9, TMT1A, LINC01069, PPFIA2, LMO7DN, MIR4656, POM121L2, PLEKHA2, FAM131B, MIR6512, LINC01694, REC114, GFOD1,
TRIM37, MRPL42, GRM3, CTH, RNU6-1241P, RNU6-1111P, RNU6-965P, CLDN10-AS1, MIR8053, ZHX1-C8orf76, AMACR, ARL14EPL, LINC01871, LINC02445, LINC00395, NCDN, MAPK8IP2, CACNG8, RNU5A-1, TM2D3, CHST4, SNORD62B, LINC02900, RN7SL654P, KIAA0319L,
MPHOSPH10, RNU6-1122P, MIR1255B2, MCEE, RNU6-122P, TULP3P1, GFOD1-AS1, CTSL, CHKB, ATP1A1, RNA5SP42, LINC00836, ZBTB41, RNU6-509P, XIAP-AS1, BACH1-IT2, SLC17A4, MIR6783, CPT1B, RNU4ATAC3P, JUN-DT, CDC20B, MIR449C, MIR449B, MIR449A,
GPX8, C1QC, CHST8, LINC00376, ATG10-AS1, YLPM1, AOAH-IT1, RN7SL351P, INPP5D, MIR5009, MME, PAIP1, DGKE, NELL1, VTRNA2-2P, JUN, MIR3168, FOXB2, OSBPL3, LINC00446, FAM221A, LRRC8C-DT, PID1, LRRC55, RNU6-448P,
ACO1, LRRC8C, RNU6-154P, IPO5, PCDHB15, RN7SKP61, SDC3, TPGS2, GPR15, KIAA1328, PKD1L1-AS1, NINJ2, RNU2-29P, OR2K2, PRG4, RN7SL382P, RN7SKP280, DNAH8, RNU4-31P, LINC00996, GPRASP3, LACRT, RNU6-1112P, LINC00375, RN7SL465P,
RPRD1B, TTI1, UGT2A1, ZBED10P, USP13, SLF2, CAST, TMEM178B, LINC01923, CAND1, AURKC, RPGRIP1L, FTO, ATP1B3, ADAM22, MIR588, RNU2-47P, SYDE2, TIAL1, ZBTB20-AS3, ZNF714, RASSF5, RN7SKP134, SNORD82, RN7SL484P,
SIGLECL1, SLITRK4, ARPIN-AP3S2, ARPIN, STK31, FHL1, OR10D3, VWA5A, RGS16, IMPG1, RNA5SP249, BACH1-AS1, OR10P1, FGF2, FRZB, BTNL8, RNU1-140P, DMAC1, RNU6-840P, PCDHB13, RNA5SP292, MCIDAS, LINC00293, TXLNG, SDK2,
RNU6-1336P, SNORD11B, OR8D4, RAP1GDS1, RN7SL193P, C9orf57, MIR4313, CPM, RNU4-86P, ARLN, LINC01162, LINC02204, KBTBD6, RNU4ATAC17P, NT5C1B, NT5C1B-RDH14, DDX59, RAG2, MIR2467, GRIP1, RUFY1, IGLV4-69, LINC02506, BPHL, SNORD11,
RNU7-35P, URI1, NEK7, TMEM41B, FHOD3, ZNF648, EIF4EBP3, MIR7-1, SNORD20, TPD52L1, CIMAP1C, CTSE, ADH1C, PRR16, FRK, OR9A4, RN7SKP39, SNORA75, NSD1, WDFY3, KIAA0319, MIR4735, RPUSD4, SNORA24B, LINC02094,
SIRAL1, CUL3, C1QB, WDFY3-AS2, RNU6-628P, HIGD1C, OXGR1, DNAJC11, LINC01446, DNPH1, MROH5, C1QL1, CNTNAP2, SLC6A14, SDCBP2, PLD4, B3GALT5, IFNW1, BLOC1S4, PRORP, CLDND1, RNU1-34P, IFTAP, MIR4463, GPRASP2,
PCDHB12, RNA5SP246, MIR8074, POMT1, IFNA4, AVL9, CNIH1, C1orf87, LSM5, OR2Z1, PPP2R3C, TTLL11, RNU6-993P, FCHSD2, RN7SKP7, RNA5SP34, RNU6-728P, LINC01831, ARHGEF7, PROM2, ZNF267, AIG1, CCNO, ZNF264, MORF4L2-AS1,
RNU6-1158P, RAB3GAP2, RNU6-414P, TMX4, GMFB, ULK4, RNU6-539P, NUB1, ARHGEF7-AS2, RNU6-1215P, CDKL4, ZNF805, RNY4P18, MORF4L2, LINC02380, NEGR1-IT1, CUL9, RN7SL283P, OR6K3, MIR7855, XIAP, RNU2-22P, C1QTNF3, IKBKE-AS1, LINC02342,
SDCBP2-AS1, CD2, STK38, RN7SL132P, TFAP2E, PIK3CG, GLO1, RNU6-656P, RARRES2, RNU6-849P, SNCAIP, RN7SL496P, ARNT2, MIR4269, RN7SKP223, EIF5AL1, PHAF1, ATP1B3-AS1, TMT1B, SYCE3, LINC02348, PARP8, MCUR1, ZYX, IL20RB,
LINC01686, DCD, MIR4741, SEC61B, UGT2A2, TRAV41, ALG2, KIF27, MIR4782, ZNHIT6, MRFAP1L1, ABTB2, MCMDC2, RNF112, TRAF3IP2, GFAP, MIR6892, DENND5A, MIR935, RN7SL846P, PLBD1-AS1, CPXM2, RNU6-1240P, MIR1244-1, RCOR3,
FENDRR, KMT2C, NXT2, KIF14, PLBD1, TDRD7, SRA1, RNU6-531P, HNRNPK, RMI1, RNU6-897P, AIRN, GIMAP8, OR9K2, CSPG4, MGAM, TGFA, FOXF1, JMJD1C, RNU6-702P, MIR6165, PPP1R1A, ARHGEF7-IT1, LINC02903, MIR4742,
MAP3K8, PCDHB11, REEP3, EXOC3, EXOC3-AS1, RNU2-58P, TBL1XR1, LINC02093, RN7SL737P, NNT, RN7SL647P, MIR2278, LINC00550, NNT-AS1, LINC01979, RNU4-77P, NXPH3, PTMA, NSL1, TATDN3, TRIL, SLC45A2, MAGEH1, RN7SKP225, AGPS,
RN7SKP260, NFE2L2, MBL2, TRAV40, LINC00630, RNA5SP516, MIR4536-2, LINC02455, TCEAL1, TAS2R38, CNNM2, JPH1, SUMO1, CDK13, CHASERR, GDAP1, UBE2N, RN7SL38P, ZC3HAV1, ZBTB7C-AS2, RAB30-DT, LMBR1, N4BP2, RAB30, SFTPD-AS1,
TTBK1, MIR6831, FABP2, NDFIP2, RNU7-56P, SRF, FOXRED1, NDFIP2-AS1, SRPRA, TCEAL3-AS1, RNU6-92P, SLC35A4, LINC02027, SIPA1L2, ZNF462, BEST3, RNA5SP156, APBB3, CLCN1, MIR21, CEP170B, RNU6-248P, CHCHD3, SPP2, SQLE,
IFNA7, FPGT-TNNI3K, FPGT, LRRIQ3, LINC00471, ARSA, LRRC8D, RN7SL716P, FAM174B, SNTG2, TRAF5, NEMF, RBM26, RGS10, RBM26-AS1, PPP1R17, FAH, ZC3HAV1L, ZNF781, NPR3, ZFP30, SMARCD3, LINC02443, RN7SL3, RNU6-681P,
WDR17, RNU4-15P, PCDHB10, H2BC1, RN7SL51P, RNU6-201P, FOXI2, LINC00382, CACNG6, H2AC1, GSTA3, NEU2, ZCCHC24, LINC00559, RNU6-1060P, ZNF775, LINC00582, SLC7A3, LINC01445, NAA30, DAAM1, LINC01978, PCBP3, RN7SL332P, ZNF804A,
RN7SL20P, MIR454, RAB7B, C1orf21, RN7SL319P, RNU2-25P, HGFAC, OR5C1, LINC01872, LYSMD4, RNA5SP228, ICOS, COPS7B, MIR6869, FAM163A, TDP2, ACOT13, LINC01075, FKBP1A, RNU6-197P, RND3, PROSER1, CHIC1, NHLRC3, MBOAT1,
RNU6-1001P, RNU6-1261P, KLHDC7B, CLVS2, GATA6, IFNA10, FILIP1, PRPF40A, MIR6500, SPOCD1, RNU6-876P, ARL6IP6, DGUOK, SPANXN3, MIR4421, KIAA0232, C8orf76, GATA6-AS1, COPG2, LINC01102, NXPE1, MIR183, LACC1, LINC02120, SYCE1,
MIR7702, MIR96, MIR3128, CACNG7, TSNAX, TSNAX-DISC1, CCDC122, RNU6-450P, WTIP, SLCO6A1, DEPDC5, NPTN-IT1, CFAP69, MIR583, MRPS33, CYP2C19, COCH, LINC01672, RN7SL209P, LINC00440, TRAV39, PCDHB9, MIR3614, SYTL2, KCNJ5-AS1,
SAMD5, GZMA, LINC01317, CGRRF1, S100P, ZNF430, GUCY1A2, MIR5094, GSTA4, PDE6D, GTPBP10, CASP5, FAM187A, EFTUD2, RN7SL297P, KCNIP3, PPP1R3B, GNGT1, DNAAF19, RNA5SP469, PARP12, NGFR, SNORA36B, KLHDC2, MIR664A,
SALRNA3, OR8G1, MIR182, ERAP1, OR1L3, PRR14L, DIO2-AS1, RDH14, LINC00525, TMEM31, RN7SL2, CPOX, RNY4P29, LINC02481, OR5K2, NEUROD6, RN7SKP283, DUXA, ZDBF2, IGLV8-61, MIR562, CT83, MIR7156, KIT, CFH,
RN7SKP79, MIR6769B, RNU6-1061P, RNU6-896P, DIO1, RNU1-56P, ENOX1, LINC02214, RN7SL578P, PATJ, FEZF1-AS1, PCF11, AGBL3

Transcription factor: HES1 (hes family bHLH transcription factor 1)
